Organism: Homo sapiens
Source: Harmonizome dataset NURSA Protein Complexes
Set type: protein complex
Association: protein-protein complex associations by identification of protein in complex recovered using IP-MS
Measurement: protein complex by immuno-precipitation followed by mass spectrometry

Genes (473):
CKAP5, IL16, GPATCH11, SCAF11, RPA1, RBBP4, FMNL1, RPL7, GTF2H4, GCN1, TPR, RPS4X, ACTG1, HLTF, SRSF1, HSPA9, RPL9, ORC6, SRSF2, UBE2S, SNRPA1, ACTC1, EIF4A2, CCT8, HDAC1,
IPO7, HSD17B10, HNRNPH2, BRD8, VIRMA, HFM1, PKM, DIAPH1, EXOSC8, MYH11, ANXA1, ZGPAT, SRP68, DDX19A, NCAPD2, RPS4Y1, EBNA1BP2, CCT5, NUMA1, RPL21, RPS9, DDX5, ACTR6, PTBP1, VPS72,
IPO5, ERCC3, RBMXL1, RPLP0, FEN1, KIF5C, TUBA1C, SPAG5, PRDX6, SMC1A, SF3A1, CPSF7, HNRNPK, USP39, RBM15, YWHAZ, MTDH, TARDBP, SMU1, CHD4, DDX21, SEPTIN8, PRP4K, HNRNPA2B1, NONO,
RAN, TRMT10C, TOP2A, HSPA8, SMARCA4, DHX9, RRN3, FHL3, PIBF1, IPO4, DDX17, RIN1, GTF2H1, SNRNP27, KDM4A, TUBB, CDK2, RUVBL1, RPS27A, CDK7, TFIP11, EEF1A1, EEF1A2, RBM6, MAP2K1,
WTAP, ACTL6A, PAXBP1, DNM2, CAND1, RPS3A, TUBA1B, DCD, ENO1, PDE4DIP, MYH14, ERCC6L, KNSTRN, HNRNPM, GTF2H3, LDHA, CNOT9, U2AF1, GATAD2B, MNAT1, AHSA1, CHERP, BAG6, PRIM2, ZC3H13,
MLKL, IQGAP1, RFC3, SFPQ, HNRNPU, SNRPA, POLDIP3, EIF4A1, GTF2H2B, SFN, RPS2, CCT2, PRPF8, MFAP1, RFC5, DDX3Y, EXOSC4, PSME3, ETS2, PDCD6IP, PCBP2, PSMA5, COPB1, RCN1, COIL,
MAGED2, RPL18A, CHLSN, SCRIB, TUBA3E, SMC4, HUWE1, TNS3, HCFC1, RBM25, SNRNP40, CCT7, SFSWAP, TLN1, CNOT1, ACTB, CRYAB, EFTUD2, NUDT21, TPI1, DDX42, POLR3B, GTF2H5, RPL13, RFC4,
CAPG, ERCC5, CCZ1, TUBB6, ANXA7, DSP, PDCD6, CCAR1, KHDRBS1, CCT3, RBM10, GTF2I, SF3B4, SMC3, RPL8, ATXN10, METTL14, HSPA2, GTF2H2, FIP1L1, RBM42, PRPF40A, SEPTIN9, SF3A2, EIF4A3,
YLPM1, MTA3, TKT, TRRAP, CCNH, BABAM1, LRRC10, PCBP1, RAD50, RPL3, HSP90AB1, MAP2K7, FUBP1, TRA2A, YEATS4, GTF2B, SRSF7, PLIN3, H1-3, ALDOA, MORF4L2, EIF3F, HEATR5A, EIF4G1, SYMPK,
FKBP15, MARK1, NACA, NUDC, EML3, GAPDH, METTL3, SMC2, PPP2CA, THRAP3, YBX1, SCAF4, RPLP2, ZC3H18, HNRNPH3, CD2BP2, LDHB, GTF2H2C_2, HELLS, UBE2K, SUGT1, SP1, TOP1, GAPVD1, AHNAK,
SRSF3, CHD8, EEF1D, CCT4, SEPTIN7, ALYREF, SETD1A, PRPF31, RPL17P39, USO1, DRG2, TOE1, HSPA5, PDCD10, CNOT11, DOCK7, TRIP13, TRIM28, CCT6A, FNBP4, SNRPB2, RIF1, MAD1L1, RSRC1, TRA2B,
ILF3, RPL24, NPM1, HNRNPF, PARP1, U2AF2, NDRG1, BAG2, HNRNPUL1, PRDX1, SRPK1, NAMPT, SF3B3, PRPF19, CTNND1, OTOG, PABPC1, RBM39, SNRPN, H1-1, RPL6, RPL13A, RPL15, UBE2Z, BCAS2,
ANLN, NUP93, IK, HSP90AA1, RPL11, TTF2, ELOA, PUF60, ARHGEF2, MOB1A, EIF6, CDC5L, CNOT7, DIS3, RBMX, PHGDH, VPS52, DDX23, DDX46, KIF14, UBA1, GPI, HSPD1, TOP2B, ARHGAP1,
ERCC2, ADD3, RFC2, PSMC6, LUC7L, TNPO2, IPO9, INO80, DHX15, KIF2C, RPL5, NAB1, SF3B1, CLTC, LUC7L2, CFAP20, HSPA1L, SF1, RUVBL2, ACTG2, TUBB4B, WDR82, CCAR2, RBM17, PHF8,
DYNC1H1, PRPF4, TUBB7P, MORF4L1, RPL18, SHC1, MGAT4A, RAD51AP1, SRRM1, SF3B2, LRCH4, RACGAP1, VIM, DMAP1, EWSR1, API5, SNW1, CASP8AP2, EFHD2, TANC1, RXRB, MYH9, XPO1, TUBB2A, NANS,
HDLBP, KIF23, PRPF6, BUD13, PRPF3, MMS19, ILF2, ACACA, HSPB1, KLC2, RPS3, RAVER1, MRGBP, CPSF6, H1-10, FUS, NCOA5, NCAPD3, RPS6, CIZ1, SART1, PDS5A, MAP2K2, HNRNPAB, RNH1,
NIBAN2, YWHAG, RPL4, HSP90B1, MTA2, SPR, CACYBP, U2SURP, SNRNP200, RPL10A, KPNB1, MKI67, CLASP2, DDX39A, KLF16, RPL7A, CNN2, CDKN1B, HSPA1B, RPL19, ETNPPL, FAF1, PNO1, PLRG1, NELFB,
DLAT, SEPTIN2, OXSR1, WRNIP1, SF3A3, DIAPH3, RBM14, TBL1XR1, SUGP1, TRIM33, TRIO, PCBP3, KIF22, PPP2R1A, SBNO1, STAT6, TNPO3, ANXA2, CLASP1, HNRNPA1, RPS8, PSMD2, TAF15, SERBP1, CBLL1,
YWHAB, FASN, AIP, SND1, EP400, DYSF, COPS4, HSPA6, GZMA, KIF5B, RPS6KA4, STAT3, HNRNPA3, KIF11, DNAJC8, DIDO1, NUP155, UBA52, YWHAE, MATR3, LMNA, RPL10, CSE1L

Gene set: BL5432 (ERCC5)
